Organism: Drosophila melanogaster
Source: Alliance of Genome Resources disease annotations
Evidence codes: IEA electronic annotation

Associated genes (1):
- arm (armadillo): implicated via orthology, IEA based on CTNNB1 (Hsa)

Disease: exudative vitreoretinopathy 7
An exudative vitreoretinopathy that has material basis in heterozygous mutation in the CTNNB1 gene on chromosome 3p22.1.
Identifier: DOID:0080264
Synonyms: EVR7
Parent terms: is a exudative vitreoretinopathy; is a autosomal dominant disease
